# PMC5028058-pone.0163054.s002.docx-1-Up-regulated

Organism: Homo sapiens
Source: Enrichr library Rummagene signatures
Set type: gene sets mined from supplementary tables of open-access papers
Resource: https://rummagene.com/

Labelled up (46):
H2AC8 KCTD11 GGTLC2 GGT2P GGTLC1 N4BP2L1 GDA KLHDC9 HSD17B14 GPNMB ICAM4 MUC1 KYNU MXI1 KRT23 GAMT MLPH MNT ITIH4 IRF5 LYNX1-SLURP2 KLHL24 NDRG4 H2AC4 GGTLC3
LYNX1 NFATC4 ITPKC GIPR KLK11 IDUA IRAK2 KRT19 LCN2 GGT3P IL33 HBEGF GRIN3B MYO15B KRT15 MME GGT1 HSD17B2 ICAM1 MXD4 ATOSA

Study: PMC5028058
